Set: dyrk1a
Organism: Homo sapiens
Source: Harmonizome dataset GeneRIF Biological Term Annotations
Set type: biological term
Association: gene-biological term associations from literature-supported statements describing functions of genes
Measurement: association by literature curation
dual-specificity tyrosine-(Y)-phosphorylation regulated kinase 1A. This gene encodes a member of the Dual-specificity tyrosine phosphorylation-regulated kinase (DYRK) family. This member contains a nuclear targeting signal sequence, a protein kinase domain, a leucine zipper motif, and a highly conservative 13-consecutive-histidine repeat. It catalyzes its autophosphorylation on serine/threonine and tyrosine residues. It may play a significant role in a signaling pathway regulating cell proliferation and may be involved in brain development. This gene is a homolog of Drosophila mnb (minibrain) gene and rat Dyrk gene. It is localized in the Down syndrome critical region of chromosome 21, and is considered to be a strong candidate gene for learning defects associated with Down syndrome. Alternative splicing of this gene generates several transcript variants differing from each other either in the 5' UTR or in the 3' coding region. These variants encode at least five different isoforms. [provided by RefSeq, Jul 2008] (NCBI Entrez Gene Database, 1859)

Genes (28):
- PSEN1 (presenilin 1)
- REST (RE1 silencing transcription factor)
- CCND1 (cyclin D1)
- CDKN1B (cyclin dependent kinase inhibitor 1B)
- MAPT (microtubule associated protein tau)
- MIR199B (microRNA 199b)
- E2F1 (E2F transcription factor 1)
- PHYHIP (phytanoyl-CoA 2-hydroxylase interacting protein)
- DYRK3 (dual specificity tyrosine phosphorylation regulated kinase 3)
- CCNL2 (cyclin L2)
- CDKN1A (cyclin dependent kinase inhibitor 1A)
- CTBP1 (C-terminal binding protein 1)
- BDNF (brain derived neurotrophic factor)
- PIM1 (Pim-1 proto-oncogene, serine/threonine kinase)
- DYRK1A (dual specificity tyrosine phosphorylation regulated kinase 1A)
- YWHAB (tyrosine 3-monooxygenase/tryptophan 5-monooxygenase activation protein beta)
- AKT1 (AKT serine/threonine kinase 1)
- MIR1246 (microRNA 1246)
- CASP9 (caspase 9)
- SIRT1 (sirtuin 1)
- SRSF6 (serine and arginine rich splicing factor 6)
- CSNK2A1 (casein kinase 2 alpha 1)
- SRSF7 (serine and arginine rich splicing factor 7)
- RCAN1 (regulator of calcineurin 1)
- DCAF7 (DDB1 and CUL4 associated factor 7)
- NFATC1 (nuclear factor of activated T cells 1)
- TP53 (tumor protein p53)
- EGFR (epidermal growth factor receptor)
